Disease: spondylometaphyseal dysplasia with corneal dystrophy
Species: Rattus norvegicus
Database: Alliance of Genome Resources disease annotations
Description: A spondylometaphyseal dysplasia characterized by spondylometaphyseal dysplasia and corneal dystrophy that has material basis in homozygous or compound heterozygous mutation in the PLCB3 gene on chromosome 11q13.1.
Identifier: DOID:0112303
Synonyms: PLCB3-RELATED CONDITION; SMDCD
Parent terms: is a autosomal recessive disease; is a spondylometaphyseal dysplasia; is a corneal dystrophy
Evidence codes: IEA electronic annotation

Associated genes (1):
- Plcb3 (phospholipase C beta 3): implicated via orthology, IEA based on PLCB3 (Hsa)
